Organism: Homo sapiens
Source: ENCORI (starBase), predicted sites supported by Argonaute CLIP-seq

Targets (3052):
PNPT1, HMGN3, NAA30, PCBP1, SIN3B, TTC17, THBD, ANXA5, TOP1, VPS26A, NR2F1, TMEM18, AP2M1, CDK17, PLAGL2, AC008695.1, FAS, SLC35F5, PPHLN1, GFM1, TACC1, MEF2C, G2E3, TEAD1, SAMSN1,
NXPH1, SRSF5, SNRK, NCBP2, ZHX1, AP2B1, PIK3R4, MTSS1, GINS1, STAG2, RALGPS2, TLE1, ZIC1, RIMKLB, OSBPL3, MGA, DCTN5, UNC119B, EPC1, ARLN, BRI3BP, B3GNT2, MYC, PSMD10, PKDCC,
ZNF248, SMURF2, SMC3, CDR2, PAN3, FAT3, POLR1F, E2F3, DCUN1D4, IL15RA, FCHSD2, INSR, SEPTIN11, THY1, DYRK2, ERH, XRN1, TMEM38B, EIF4G2, FNIP1, EAF1, MAGEF1, PRRG1, MED13, SPNS1,
PTMA, PCMTD2, LHFPL2, STON1, PNISR, DIRAS2, AP3M2, DNAJA2, ALYREF, BRWD1, UBR5, MECP2, CHUK, H3-5, NUDT3, ZBTB44, MAMDC2, SPAG1, LRIF1, SNX4, PDE4B, TIA1, TMEM181, PRKD3, HNRNPUL2,
REEP5, NECTIN2, SLC35A1, TNFAIP3, RAD51B, NIN, PTPN4, BBC3, GAN, RREB1, PPP1R8, MAP4K3, AGFG1, RSAD2, COA7, PURA, U2SURP, RFC1, POMP, ATP2B2, MSI2, KANK1, SETX, PLCL2, FOXN3,
DMXL1, MPZL3, MED13L, DIPK2A, EXOSC3, CDC42SE1, MRFAP1L1, SIRPA, DUSP1, BCOR, DCP1A, VEGFA, RGS4, SELENOS, NAA50, SRP9, PIGK, MRPL42, KMT2D, CASP3, PBX3, RNF145, KIAA0513, SLC25A13, F2RL1,
CDK2, ZDHHC7, LYPLA1, TP53INP2, PPM1D, SIX4, TERF2, PHF2, GEMIN5, AL135905.2, CCNB2, UBE2E2, SPCS3, CLCN3, PABIR2, CREB3L2, GPATCH8, ACKR3, PABPC1, ZNF25, ANKRD11, E2F2, WWC2, PLCL1, PDCD6IP,
P4HA2, STMP1, C11orf24, C2CD2L, NUP50, DTX4, CC2D1B, CXCL11, PRPF8, EPHA3, METTL8, TFAP4, PTX3, NLN, ZSWIM4, DSG2, GABARAPL2, REV3L, DTNA, CNBP, SLC6A6, MAST4, ATXN7L3, ODC1, B3GNT5,
ZNF770, SOX5, MLLT10, CALM1, KIN, TRIM4, NSD2, TM9SF3, RHOT1, AC068547.1, SLC30A1, SLC25A25, PHYHIPL, ASAP1, QSER1, H3-3B, FNTA, TIPARP, KLF6, TNS1, S100PBP, GDE1, NR4A2, ATPAF1, IRF2BP2,
CLCN6, RNF220, CTNNB1, ZMAT3, RHOA, TMPRSS3, IRS2, BIRC6, SLFN11, REEP3, FASTKD3, ZNF292, CUL5, GAK, PTEN, PHAX, ARHGEF12, GART, VPS13D, ZBTB33, NHSL1, NF1, SLF2, ANAPC16, LRP11,
IMP3, KPNA1, PHLDA1, UBE2N, BACH1, ARHGAP11A, HIVEP2, GNPTAB, KIF5B, IPMK, RAB1A, C10orf88, OTUD6B, FMR1, CTNNA1, DAAM1, DROSHA, NUP133, C5orf24, RSRC2, AGO1, RETREG3, FHL2, LNPK, SGSM3,
POGK, AKT2, SUMO3, GOLGA1, H1-0, NCOA3, MARS2, AHCYL1, WSB1, MED28, PTTG1IP, SNX27, FRMD8, LAMB1, ZC3H12C, APBB2, MTA2, MSL1, SF3A2, CAPZA1, PRKAG2, SETD2, ANGEL2, VBP1, ANKIB1,
STC1, LHFPL6, CPEB3, LPGAT1, CLIP1, IVNS1ABP, LCOR, SERPINH1, RPS27L, ST3GAL5, SUB1, PFKP, ZBTB38, GCH1, TNFAIP1, MYO10, GAS1, FUT8, PXN, EFCAB14, ZBTB20, HSPA4, ATXN1L, ZNRF3, CARF,
SLC35A5, ZNF704, SLAIN1, ARHGAP42, MSMO1, SRGAP1, SPRING1, SEZ6L, SRPX, CLASP2, XRCC5, PAK2, SIPA1L1, SUCO, LGR4, HS2ST1, DGKE, ELF1, PPP4R3B, ST6GALNAC3, AKAP13, B4GALT1, ECI2, SNIP1, HLTF,
SOD1, GRHL2, MIER3, ALG8, C1GALT1C1, CFAP97, PAPOLG, DHCR24, SORBS2, BSG, ARHGEF3, ALG10B, CSPP1, C1orf115, SLC4A7, SIK3, KAZN, MTF1, PRDX1, MEX3C, RAD23B, COG3, SRSF2, SQLE, CDKN1B,
ZNF595, TRIM37, TAOK1, IQGAP1, FGF5, GMFB, PLSCR4, MYO5A, IST1, ZC3H7A, FYCO1, FOXF1, TSPAN3, SNX18, TVP23B, HEG1, PIK3C2A, MTHFD2, TMEM184B, PRPF19, PDPR, ITSN1, ZBTB7A, RET, TBC1D22B,
CAMK4, CD80, DYNLL1, AMOTL1, EBF2, RNF11, SUMO1, EHF, CEMIP, TIMP3, MRPS30, DCAF7, BCL7A, SELENOI, INO80D, KHDC4, BARD1, ZNF783, CNOT8, BCL2L11, BCL11A, SNRNP200, CREM, SKIDA1, CBR4,
UBE3D, INHBA, TMTC1, KIF26A, NAP1L4, SART3, AASDHPPT, BCL9L, LRRC57, ZNF654, ARL8A, AC015813.2, LRPPRC, SYT4, CRTC3, CSNK1D, APC, CCNT2, ODR4, KMT2A, TRIM22, PROS1, ZSWIM6, SAP30BP, OTUD3,
SLC9A6, TMEM68, RUNX1, LARGE1, FGB, YTHDC2, SNRPB2, SP1, LRPAP1, BLTP1, NKTR, TMCO1, PNN, SLC25A17, RRBP1, FAM8A1, RRAS2, ARPC5L, SVIP, GLIPR2, IGF2BP3, CPD, PTN, NUAK1, PGK1,
UBN2, STX3, UBE3C, STXBP3, ZEB1, RPS4X, DCP2, ANKRD50, GTF2A1, ZXDB, ABCC9, RBM39, YWHAE, DAB2IP, PKIA, EIF1AX, ATP6V1G1, TBC1D2B, TICRR, CCNE2, WEE1, CNIH1, PDCL, HNRNPH3, TMBIM6,
PMP22, FHIP2A, GHITM, MAGI2, CEP57, BAHD1, ACTG1, HOXB9, TMOD3, TMEM260, ANOS1, ADSS2, DEK, GNG12, PRXL2C, SLAIN2, TSNAX, THOC5, PSD3, ANKRD52, RBM47, FBXO21, TGFBR1, UTP11, SETD5,
NFIB, TGS1, TLK1, NOL4L, GPNMB, SLC40A1, CREBZF, RNF146, ROBO1, WWC3, LCA5, DDX3X, CGGBP1, CDCA4, TMEM9B, EVI5, EFNB2, KLHL14, SPAG9, TPD52L2, MARCKS, CCN5, NRXN3, TSPAN13, EIF3F,
MAPK1, ZDHHC2, C5orf22, TAL1, COL4A1, AFF3, VDAC1, IKZF4, TPM4, ADGRL2, COPS8, ITPRIP, ATP10D, STXBP6, PSPC1, RMI2, TASOR2, ATP1A2, MYO9A, ARL5B, STRN, RORA, WASHC4, WASHC5, PI4K2B,
TBCC, FRS2, IREB2, TCAP, PPP1R12A, CRLF3, DHX9, ID3, NF2, IER5, CTBP2, PDE4A, SYNRG, ING5, CAPZA2, TXNDC12, SHOC2, MRPS16, EDEM3, BNIP3L, PDZD8, VAV3, NFYB, NCOA2, PLIN2,
B4GALT5, TNFAIP2, LAPTM4A, ADGRG6, VCL, PPP6C, TOMM70, BMP6, SUN1, SMG1, PMAIP1, RPL10, SPOP, SDC2, USP45, TUBGCP3, MAML2, DIXDC1, DCTN6, RFC4, SSX2IP, AKNA, SP3, SCRN1, GPM6A,
C12orf76, ANP32B, B4GALT2, DDHD2, ARF4, HOXB7, HIP1, PCMT1, BRPF1, SGIP1, SCARB2, TOB2, RTN1, RETREG1, NUP153, CCT8, CEP350, LIPA, PDGFB, EP400, SEC24A, STIM1, KLF11, MAEA, MTX3,
STK4, PTTG1, GPM6B, CHD2, ZNF706, RAP2C, CCNI, MOB1B, LEMD3, SCD5, KPNA5, MCM7, LETM1, TOMM34, YWHAH, CNOT7, VCPIP1, CPA4, DPYD, SRRT, GRIN3A, LTO1, CD109, MIDEAS, SRP54,
MAP3K20, RAB40C, STC2, SH3BGRL2, UBE2W, GNA13, NRP1, SH2B3, TRPC1, KBTBD8, SEPTIN7, SLC66A3, MMGT1, DCTN3, SAR1B, LUM, GRPEL2, FCF1, TOX4, SFSWAP, NAB1, GNG2, HMMR, CYP20A1, DHFR,
NFATC1, PPP1R16B, RGS5, RRP15, N4BP1, MEGF9, TCEA1, MANF, SNX13, GSKIP, RAPGEF5, SLC71A1, SLC1A4, PHLDA2, TMEM170A, GLRB, WIPF1, GIPC2, CNTN1, ACER2, TM9SF2, PSMG2, MYT1L, TNPO1, SGTB,
ITGA1, VTA1, CHMP2B, TPP1, RNF152, ARPC5, TBL1XR1, THUMPD1, UGGT1, TENT2, MECOM, CNN2, NFATC3, KPNA4, RPRD1A, DLST, GSE1, ZNF608, LARP4B, LEPROT, PBK, TMED10, LYSMD3, KLHL28, EPHA5,
ZNF275, KATNAL1, CARD8, ARIH1, SEPTIN10, FBLIM1, MIER1, ASH1L, UBN1, KHDRBS3, NRAS, CD44, TRIM13, PPP1R9A, RRP1B, SMCHD1, EIF4E, TIPRL, CDH11, SNRNP70, SDHAF4, ZNF12, ARID5B, OTUD4, ACVR1B,
PHF23, LMAN1, CLNS1A, CD69, RIN2, MAP4K5, INSIG1, GRK2, THRAP3, VKORC1L1, LARP1, VDAC3, ADD3, CD58, DTX3L, SGO1, SPCS2, LIX1L, GLUD1, BMPR2, DAPK1, RAC1, AMY2B, CCDC50, CD9,
SMAD4, UBL3, BNIP2, C15orf40, HDGF, SOX6, STEAP1, ZNF521, SFT2D1, DCLK1, ZNF714, RYR2, MEF2A, SEL1L, BCLAF1, PRKAB2, BSDC1, MKNK2, HIPK2, ARPC2, DR1, DNAJC21, ZDBF2, ZKSCAN8, SORBS1,
MBTPS1, SMAD2, CDH13, TPM3, SPEN, TBC1D20, PPFIBP1, CNEP1R1, CEP120, EOGT, AMFR, SERPINB8, LMBRD2, RPS10-NUDT3, PGRMC2, RAB8B, EZR, TMEM106B, ATF2, DOCK3, TET2, PNRC2, YTHDF1, SKAP2, CEP97,
NPTN, FER, ARK2N, PAX6, NHLRC3, MAP4, DNAJC5, AC021087.5, ICMT, APLP2, TM2D3, SECISBP2L, ABCA1, NOTCH2, ERMP1, IFIT1, ZZZ3, ORMDL1, CAMTA1, CANT1, PARVA, SMARCD1, MAPKAP1, KDR, RAB7A,
CFL2, SV2B, GABRB3, CTR9, CANX, RAB6A, SCRIB, MTMR12, ZBTB18, CACNA2D1, ARRDC3, YWHAQ, MARCHF6, USP53, CADM1, SHANK2, AFF4, GALNT7, TES, PELI1, ARNT, DLX2, ALG2, WBP11, TOPBP1,
ARL6IP6, ZNF91, NEBL, THSD1, SLC2A3, BICRAL, HIRA, VCAN, MOSMO, QKI, TRMT9B, PRDM2, DYRK1A, TMTC2, AKAP9, NRXN2, FAM135A, BTBD3, CCDC117, BAX, XPNPEP3, COPZ1, EEF2K, ZNF451, GDPD1,
SETD1A, STRBP, ARFGEF2, EFNA5, SGMS1, WDR26, UBXN4, FSTL1, FYTTD1, LAMTOR3, PRRC2C, BACE2, AL445685.3, CERS6, LUC7L, TMSB10, KBTBD6, TFPI, AGPAT4, TAF12, UBE2K, PPP2R5A, RNF19A, CDC42EP3, TMEM170B,
MED6, TTN, CPEB2, FBXO45, STAU1, GNAI1, HSBP1, CLCN5, ITGB8, PSMB1, ADCY9, SLC17A5, SLC39A10, MAP3K1, SOCS5, ATP11B, COMMD2, RNF2, CTHRC1, TBPL1, ARMC1, RNF103, ARRDC4, PSAT1, SOCS4,
GATA6, IDI1, COL12A1, NEXN, RNPC3, INTS10, FBXO28, MXI1, RCE1, ZNF566, COX18, LRRC40, IMPA1, KDM5A, TNFSF11, TRIM24, TET3, LDHA, SIAE, SLC26A2, PRSS23, TADA1, DAB2, TTBK2, RAB11A,
ERBIN, AMMECR1L, SYNCRIP, HSPG2, RBM5, LUZP1, DIDO1, DKK1, ZFYVE16, IDS, TRRAP, PIK3R1, MYCBP2, SLC38A1, NAA25, SOBP, CSNK1G1, ERLIN2, NLK, BCL10, MAT2B, AMOTL2, SNAP91, KCNMB4, ARHGAP21,
COPRS, ZFP36L2, ETS1, TPD52, SLC1A3, KDM2B, ZNF549, TPRG1L, LMNB2, RGS10, SLC35F2, NDFIP1, GNL3L, LYPD6, RBFOX1, FBXW2, PRKCA, TSLIG2, SSH2, CEP170, SMARCA5, TMEM33, SIPA1L2, YTHDF3, MTDH,
ZNF92, JAG2, MBNL1, SLC25A36, PDE5A, LYSMD1, HNRNPL, YAP1, GJA1, DEGS1, HACD2, BAZ2B, ABCE1, RSF1, FIGN, RDX, CDC42BPB, ZNF281, ZCCHC14, TMEM39A, CBX8, HS6ST3, ITGA4, WASL, EI24,
NUDT19, PARG, TSLIG3A, C6orf120, EMILIN2, KIF1B, MORC3, CREB5, ZNF221, KAT6A, DRAM1, BBX, FAT4, XPO1, ADNP, SLC39A6, HDAC7, COL1A2, NECAP1, HAS3, ZMYM4, TAF4, MDM2, SPOPL, TTF2,
AQP4, CDH1, MAP9, SMNDC1, CADM2, OSBPL11, HOMER1, PSMF1, STYX, RPA2, YWHAB, PCYOX1, CASP2, GNA12, BMP2, MID1IP1, FOXJ3, ARL8B, SH3PXD2A, STT3A, FBXL3, POLR2M, PPFIA2, TSC22D2, ATP1A3,
RRAGD, C11orf87, CAMLG, FOXD1, MACIR, MYSM1, KCNMA1, SOS2, PRKAR2B, HCFC2, HOXB8, PTPRJ, RPL7L1, PTPRD, LATS2, EFNB1, HOOK3, GK5, SKP2, ZNF518A, BAMBI, ATP2B1, SMC4, RAB40B, GET1,
HECTD1, PON2, CRKL, TRAPPC6B, PLCB1, TRAK1, CAPN7, ZFP36L1, GPR137B, SCAMP5, UBE2G1, TNRC6A, HSPA13, AL358113.1, ATP5F1A, PPP3CA, CDC50B, TRAK2, EPB41L4A, ZRANB1, ADNP2, SYNPO2, POLR3G, DUSP6, DCAF4L2,
SRPK1, ADAM10, CELF2, ZNF518B, PSME4, ARID4A, NUCKS1, WASF3, SACM1L, SLC23A2, WDR17, VANGL1, ARL1, BZW1, SH3GL3, ZSCAN22, MARCKSL1, SDHAF2, ERCC6L, COQ7, RGCC, DBN1, FOXK2, NOLC1, MBNL2,
TRIM59, HPRT1, VPS37A, LMO4, CCN1, WDR72, PLAGL1, GOLM1, PRPS2, UNKL, WNK1, CXCL2, GOPC, EIF2S1, GABPB1, PFN2, SLC16A14, GTPBP2, MAPK1IP1L, EPB41L5, DENND4B, BTG2, TMEM43, KIDINS220, ELOVL5,
ZIC2, NUP58, CDC42EP1, C1orf216, KLF2, NUF2, COPB1, ARF1, WDR36, WRN, SEPTIN9, TP53, RRM2, VHL, TCFL5, SLC44A5, HDHD2, AKAP1, JAZF1, SLITRK4, SEPTIN8, ULK1, MLXIP, PRICKLE1, ATP2A2,
WWP2, ZNF746, RNF144A, LRRC58, KLF5, MRM3, FNBP1, DPY19L4, GMEB2, RAB3GAP1, EFNA1, RNF144B, KLHL26, CKAP5, STARD4, ABI2, RECK, HYCC2, MTM1, FLVCR1, AUTS2, RBL2, ZNF460, ARID4B, CBLB,
PHLPP1, FECH, MET, PCID2, CRIM1, BRD3, DDIT4, NR4A3, KLHL23, PGAP1, RSKR, ZFX, ZNF148, KLF9, CLUH, DDX52, ACTR2, TFRC, MLLT6, ALG11, KCTD10, JAG1, HNRNPD, LIN54, FAM120C,
RAB21, MMS22L, ITM2B, CLIC4, MXRA7, ACSL3, CDKN3, DENND4C, NACC2, VAMP3, RC3H2, ETS2, RPL22, NAPB, TSN, ACLY, RBSN, KIAA1217, PPP3R1, SMAD5, SESTD1, UTP20, NEDD4, AMOT, BAZ1A,
SCOC, RBM25, BCL6, C1orf52, STXBP1, HOXD3, SKI, LSM8, GAS7, RCHY1, RAP2B, ATRX, DLG2, ZNF623, TTLL4, KLHL31, LPCAT4, FZD6, CREBRF, CENPN, CLIP4, GXYLT1, TMOD2, CIP2A, NKX6-1,
CACUL1, GOLGA4, SARAF, ZNF273, ZCCHC17, SORT1, GASK1B, TXNIP, PEG10, NCK1, ITGAV, MRPL9, CYBB, NALCN, ZNF680, TVP23C, PDE4D, TRIM25, ZMYM2, STARD8, CD200, PDIA3, SLC15A4, SPARCL1, DENND5B,
SF3B1, MCL1, TIMP2, HNRNPR, HNRNPA2B1, N4BP2L2, TNFRSF10B, PCGF5, MAT2A, HDGFL3, ARFGEF3, TXLNA, WDR82, ZNF367, ZNF266, GOLM2, ANKRD13D, NEDD9, SEC24D, TOMM20, KIAA1671, WNT5A, SNX9, FNBP4, TRIM8,
BCL3, MYD88, BET1L, ZBTB39, TCF4, STK17B, FZD3, SOS1, SPRYD3, REXO2, ZBED4, UBE2D3, DHX40, KIF5C, LTN1, UNC5C, SIK1, SEC13, TMEM109, ZNF512, FOSL2, H2AZ2, CREB3L1, AAMP, UBAP2L,
RPS29, CRNKL1, CHIC1, SENP2, TUFT1, NDFIP2, CDK5R1, STK35, CLVS2, PCDH9, APPBP2, HOXD13, GUCD1, MARCHF5, SH3BP2, FXR1, SYT1, STX12, TIMMDC1, API5, GCC2, FNBP1L, SIRT1, NCOA6, SOX11,
JPH1, HIPK1, PPP2R5E, UBE2L3, HNRNPDL, CPSF1, CNOT12, SH3BGRL, SEMA5A, ZNF516, DIP2A, ADAM23, AFDN, DOCK1, ZDHHC17, LYPLAL1, PDCD10, ENAH, L3MBTL2, PNPLA3, SULF1, FOXP1, PIM3, LINS1, PUM2,
SKIL, CDH2, TYW1, ARID1A, TNKS, EPHB4, IRF8, ING3, ZNF26, SKIC8, PLAG1, TNFRSF1A, SERTAD3, AP3S1, VPS36, BPNT2, TLE3, HOXC4, G3BP2, PALM2AKAP2, IKZF2, FBXO3, CCDC174, FLI1, XPO4,
E2F7, NRIP1, MBP, PSMD7, CALCRL, GMPS, CAVIN2, CD46, ABCC5, NUP62, NARS1, CAND1, DLC1, IDH1, ZC3HAV1, PTPRC, MAP4K4, RAB10, TMX3, SYNE1, SLBP, PPM1L, TOR2A, CDK19, TXNL4A,
FBXW11, ILRUN, ITPR3, WDR45B, AGGF1, FBXO5, NUDT21, SNRNP40, EIF1AD, PDE1C, UBR3, EMCN, HES1, UBE3B, SMARCA2, KLHL5, USP12, CMTM4, KRR1, MED4, CLPX, HOXA13, SEH1L, TOX, ETNK1,
SUMF1, HSPA9, YME1L1, STK24, PAFAH1B1, MYOF, TCF3, XPOT, CCDC43, EEIG1, GIT1, CCNA2, CDK6, FST, NACC1, HAUS6, PACSIN1, SCG3, CCNT1, PALS2, SMARCAD1, CPOX, FBXL12, CCNY, MXD1,
SBDS, LY75, DENND6A, DLD, NBR1, CCPG1, RSL24D1, EPM2AIP1, KLHL8, ABHD17B, NR4A1, C21orf91, OSBPL10, KBTBD11-OT1, SPTBN1, HIF1A, ZCCHC8, PCBP2, PTGES3, DCK, MAP6, KMT2C, ANKRD40, HELZ, CDC6,
XIAP, MDM4, METTL9, RHOBTB3, KMT5B, KLHL12, ADCY2, NR1D2, TOP2B, CCNG2, TP53RK, NAP1L1, RPS3, SEC62, PTGFRN, GPBP1, CALM2, TSC22D1, INPP5A, EIF4B, IRS1, SRF, PLEKHB2, RASA1, PRDM1,
GRK5, MCC, PALS1, CITED2, MYO18A, DDI2, PCNX4, PSMB4, ETNK2, TOR1B, SESN1, HMGA2, WDR75, FMNL3, PLS3, ANKLE2, RNF44, JMJD1C, RFK, CDK14, CHML, ZNF805, HYCC1, SF3B3, GLCE,
TANC2, HK1, ARHGAP26, PDPN, RAB5C, SCAMP1, PHF20, CEBPD, TRIM33, NFKBIA, MAN1A1, DOCK4, ZBTB46, ZNF320, ANKRD10, SOD2, ARSK, THRB, MMUT, HSD17B10, SGK1, TMEM123, SERPINB5, YES1, RPL13A,
ZNF850, RBBP6, ZBTB41, CELF4, GAD2, KBTBD7, PAX5, DPYSL2, HNRNPF, PTP4A1, ENSA, SLC35E1, MAPK8, MME, KIF20A, TEX261, RBL1, SRSF1, E2F8, ANKRD1, PANK1, FLRT3, TPST1, TSHZ1, VAMP2,
ATP1B3, CBX5, MAFG, DTL, ABI3BP, FLT1, IER2, S100A10, UNC50, ZBTB24, RNF149, BRD1, SLC44A1, IRF2BPL, OTUD1, EDN1, MACF1, COPS7B, FOXO3, L2HGDH, SUFU, ACOX1, ITM2C, LIMA1, FOXG1,
LPP, EPB41L3, PGR, TMEM248, SV2A, SDHA, SEMA4D, SLC12A2, CCDC88A, C11orf68, PRPF38B, ATP5F1C, SFPQ, TUSC2, SH3GLB1, SEPTIN2, TMEM50A, TSKU, AHNAK, PTK2, ZNF772, SCML1, RBM27, ANP32E, PRKX,
BCAP29, CD164, RERE, PTPRU, CNOT6L, SPARC, FSCN1, USP9X, CD55, MRPS21, UBQLN2, CLDND1, MEF2D, MTF2, EXOC8, ST18, NRCAM, SNRPE, RIMS3, AL022238.3, EPS15, DLG5, SCAF11, RAPGEF6, MAP3K5,
ATP6AP2, ANKRD46, DUSP5, SLIT2, HDGFL2, PTAR1, RSBN1L, METTL2B, ENTREP3, PRRX1, GK, RASSF5, SOAT1, ATP2C1, ZIC3, MZT1, PHF6, AICDA, VPS13A, ZNF264, PITPNB, ITGA6, SEC23A, MMP1, RNPS1,
ATP13A3, CTNNBIP1, CEMIP2, RAB3GAP2, ELK4, SERINC1, ABCC4, NAA20, SHROOM2, EP300, CEBPZOS, RICTOR, CXCL3, CHL1, ZNF28, TWSG1, RGS1, CAB39, LUC7L3, SSRP1, SYAP1, ATXN1, PRNP, RELT, NAMPT,
AKAP12, GAB1, SELENOF, ARL2BP, FBN1, ELN, GNAI2, ATXN7, ABL2, KCTD20, KMT2E, MPDZ, CASZ1, UHMK1, PABPC4, SLC1A2, GLCCI1, RIT1, TARDBP, SLC7A1, LSM5, RIPOR2, KIF14, MYO1B, DDX5,
RFC5, RNF141, XPO5, PPIL4, MIB1, RAB3C, BDNF, TACSTD2, HIC2, CEP78, SPTSSA, NDC1, NPTX1, PGD, HERC4, TLCD4, USP34, S100A14, MSN, DCTD, GSPT1, ARFGAP3, FKTN, PI15, GATAD2A,
TLCD3A, MTA1, HEY1, PPM1A, PYURF, PRRC1, TRIM5, RAB11B, GPR107, PEAK1, WDFY1, PTGS1, SRSF6, NUP107, DOT1L, DNAJC1, GOLGA8A, SNAPIN, MAGT1, ITM2A, GTF3C3, PDE7A, ANKRD13A, TAF1, MAU2,
SSR1, MYBL1, AC244197.3, RFX3, RALGAPA1, FAM89A, EPG5, AC118553.2, PTPRE, TLNRD1, NIPSNAP2, IRAK2, TIAM2, DICER1, ATOSA, GPR137C, AIFM2, GPC1, SYNJ2BP, NR3C1, VGLL4, RSL1D1, COL5A2, FBLN1, LBR,
MDN1, H2AZ1, IPO7, LRP3, RYBP, CMTM3, FAM107B, ADD1, UBE3A, TYK2, CMPK1, ETF1, TNFRSF11B, AGRN, NUDT5, SGPP1, ZNF84, MAFK, TMEM65, TENT4B, TM4SF1, FAM91A1, MAPKAPK2, YPEL3, PTBP3,
WNT5B, SH3BP5, NIPA1, CPSF2, IL17RD, BCL9, APOOL, NFIL3, TGOLN2, ZC3H7B, CBX3, FZD4, ECT2, CNPPD1, ATAD2B, CPNE1, TOR1AIP2, RPS6KA2, HNRNPH1, TTC3, ZMYND11, DCAF17, MAP3K2, SEMA6D, IL1A,
STARD3NL, SRPRB, CSNK1A1, SLC38A2, G3BP1, CACNB4, ARNT2, UBE2R2, CHERP, EPAS1, SKA2, LRRC59, ZNF664, PDS5B, OPN3, NT5DC3, KLHL24, S100A16, FAM13A, ATF1, HSP90B1, ZFR, GAD1, FSD1L, CAPRIN1,
RHBDD2, TULP4, AGAP3, CHD1, ZNF462, TMEM168, ZC3H4, PDIK1L, H1-10, RAD54B, ARL10, BAG3, ZNF254, SLC7A2, RPS6KA3, HS6ST2, KIF2A, RNF185, GFPT1, WDR44, UBE2B, MORF4L1, TUBB2B, CLSTN1, SLC6A1,
ITPR1, NUMBL, PLAU, DNAJB9, THUMPD3, MKRN1, CEP43, RAD21, PYGO2, RBFOX2, LDLR, ENY2, STK38, FGF12, PPP6R2, KIAA1586, RAD1, ZDHHC23, ZNF644, MYH9, AL355312.5, CENPC, LAMTOR5, AEBP2, LRRFIP2,
PASK, HAUS3, IFNGR1, MYOZ2, C1orf198, SMOC2, ZFYVE21, NFE2L2, KXD1, RAB39A, HDAC2, SETD7, ZBTB6, ATP9A, EGR1, FUBP3, DNAJC6, ZNF711, CTDSPL2, GOLGA3, RCBTB1, PIP4K2C, AURKB, REEP1, CCNE1,
DNM3, UTRN, EPB41L2, KIF5A, OXR1, RBPJ, CLOCK, SNCA, SELENOP, BMI1, ACTR6, STOX2, UHRF1, PPP2CA, CELF1, HP1BP3, NDUFB5, AKAP8, NEGR1, RFX5, UBE2J1, FZD5, LRRC1, MAPRE1, ENPP2,
JMY, ZNF331, CNOT2, TRUB1, LSM3, ATL3, ZNF609, SREK1IP1, A2M, ASB13, BTAF1, PGRMC1, SLC30A6, COL13A1, SENP1, RLIM, SQSTM1, SPATA13, BTG1, FGF1, KRAS, YY1, KIAA1549L, SYF2, DCAF12,
CYTH2, TOP2A, SESN3, PLEKHA2, ARPIN, SPIN1, SNRPC, ASXL3, LIG4, TAB3, MAFF, KDELR1, LSM12, POMK, RBM12, KLF13, VPS13C, NCOA4, ASB1, C9orf78, SLCO1A2, TASOR, FAF2, GOLIM4, GPR37,
MYL6, ZFP36, GDA, CCND1, SH3BP4, NHLRC2, MAP2K4, NBEA, SNAI2, ZFHX3, ZFC3H1, CIAO2A, PRKCE, CEP85L, MFF, BCAT1, RTL10, GATAD2B, ASF1B, HMGXB4, SLC35F1, PIKFYVE, ARL4C, NR2C2, SEC23IP,
ZNF738, PURB, AKIRIN1, FADD, GOLGA8B, POGLUT3, SACS, GJC1, LSM14A, PDHA1, ARCN1, GCNT1, GREB1, ZFHX4, SMOC1, TPGS2, SON, ABHD10, TMEM165, LRBA, FAM217B, CD47, RBMS2, MYH10, COL4A5,
LIFR, RNF138, SGK3, PANK3, MAML3, SH3KBP1, ABCA5, APAF1, KPNA3, CORO1C, IWS1, SDE2, PPIC, FKBP1C, RO60, SMAD1, SEC14L1, TMEM263, BIRC5, TCERG1, SPRED1, LONRF1, GORASP2, SLC67A2, PPP1R3B,
USP13, RIF1, FLRT2, GAR1, STRN3, RBM3, CEBPA, CUX1, TMF1, SMPX, PDE10A, SERBP1, ZNF721, MSL2, CD274, JADE2, CREBBP, TRIM2, ITFG1, UBE2V2, BEX4, ITPKB, USP25, RPRD1B, MINDY2,
FBXO11, PTPRF, CYRIB, MEAF6, ZIC5, OSBPL8, COL5A1, HDHD5, BEND4, TNRC6B, TMBIM1, FAM171A1, ADM, SUMO2, SMIM8, GPCPD1, ITGA3, ANLN, LAMP1, RB1, UTP14C, LIN7C, SERPINE1, POU2F1, CMBL,
CHORDC1, FGA, ZBTB2, CHAMP1, NCEH1, NAA15, BPNT1, HEATR5A, RNF216, RNF6, TENT5A, PLEKHG1, SLK, SMIM29, SLC5A3, MARCHF8, BCL11B, ATP6V1C1, L3MBTL3, EMP1, E2F4, EIF2AK1, YIPF4, USP22, PACRGL,
GTF3C4, SIX1, EDIL3, SGTA, VPS26C, CBX4, CPEB4, PLPP2, AKAP11, MIA3, TMEM47, FAM76B, TGFBI, RANGAP1, TMEM14A, FAM3C, IGF1R, FKBP4, NSD1, STARD7, DDX21, MACROH2A1, RAB12, MNT, TNFRSF10D,
ARID2, TMEM100, UBE2E3, ARSJ, LMOD2, WSB2, CAPN2, SLC39A9, CXCL12, AP5M1, CERT1, ZC3H14, PHAF1, STX2, PM20D2, VOPP1, STK40, MLEC, FAM117A, ZNF302, AVL9, INIP, CNOT6, CDK12, FYB1,
BTBD7, TBC1D12, GLS, PRKAR1A, N4BP2, SSB, ORMDL3, IGSF3, MAL2, CMIP, SLC30A4, FRAT2, DUS4L-BCAP29, TUBA1A, RNF122, SNTB2, NIPBL, MAP2, UBE2I, IQSEC1, TMPO, USF3, UBA6, PROX1, KLHL4,
SP4, TPM1, ID1, NCOA7, HIC1, ZNF207, C4orf46, PRMT6, CENPK, KLHDC2, EXOC5, EPC2, HNRNPA3, SMURF1, PRELID3B, SOX2, SLC19A2, MTMR10, JPT2, MX2, CHURC1, MTPN, SPOCK1, SEC23B, THAP5,
PLEKHB1, GPD2, GNB4, REST, SLITRK5, POT1, NRP2, NOVA1, HNRNPUL1, NXF1, AC012254.2, GLRA3, NXPE3, SIN3A, CADM3, PPP1R3C, LUC7L2, GPN3, PHF12, LRATD2, AC005192.1, SLC35D1, ZYG11B, PARD6B, EIF4A1,
MYO6, NFIA, URI1, MALT1, EPB41L1, RIMOC1, TTLL7, ATMIN, YPEL2, PCNA, SHROOM3, KIF11, ZBTB5, STOM, CPSF6, IL17D, ICE2, RAB14, ARHGEF10, LTBP2, ZEB2, PTCH1, BUB3, ZNF655, ZBTB43,
GNE, SORL1, ULK2, TMEM161B, ASS1, IFRD1, PSEN1, RGMB, PHF13, RNMT, SINHCAF, KIF3B, TMEM234, KCTD12, PIK3IP1, TRPM7, LPCAT1, JARID2, PNRC1, KPNA6, LRP2, NDUFS1, MARCHF1, UFL1, NGDN,
AHCTF1, TP53BP2, HMX3, SRD5A1, OSTM1, FRMD6, LPIN2, TRIM23, ZNF146, HOXC11, GADD45A, SIAH1, DDX18, ARL5A, THBS1, FBXO32, PCDH11X, ATP11A, CCL22, PKP4, MGST1, TRAM2, ZNF107, SIKE1, GOLPH3,
ZNF236, TNS3, ZSCAN25, TMTC4, PCLO, PPP4R2, NKIRAS1, HM13, PIGY, GIPC1, DCLRE1B, MYLIP, RBM22, SRBD1, GABPA, SLC11A2, BRIX1, DNAJC9, PDK1, DOCK10, ELAVL1, PBX1, FOXN2, CLK4, SPRY2,
PUM1, CBLN4, EZH2, DPY19L3, FAM169A, SLC25A12, COL1A1, TJP1, ZNF217, KDM6A, HNRNPK, RAPGEF2, PVR, TUBB6, CLTC, IGFBP5, SBNO1, NCR3LG1, PDCD4, OGA, TP53INP1, GNS, CHN1, RASA2, ASB7,
ARRDC1, FAR1, JUND, JUN, MPRIP, ZDHHC20, KHDRBS1, GABRA1, SLC4A4, IPCEF1, DMXL2, PUM3, PAXBP1, GLT8D1, USP14, PKN2, CSDE1, NTN4, HIVEP1, HMGCS1, BTF3L4, ASAH1, ESR1, MTMR9, SSU72,
NEMP1, GOLGA2, MYZAP, SATB1, GNB1, MTFR1, FRMD4B, ACTR3, PTPRG, VEZF1, NUSAP1, PREPL, GNAQ, CAMSAP2, MAPKAPK5, FANCE, CADPS2, EPHA2, INTS2, SYS1, SRPK2, FAM114A2, RSBN1, YEATS4, EGFR,
CTDSP2, TJP2, RELL1, GDI2, LMO3, NPAT, ADH5, NR2F2, HIF1AN, PCDH11Y, CAAP1, GFOD1, CSNK1E, MTPAP, AP1G1, LONP2, DLL4, ONECUT2, EEIG2, ADGRA3, BCORL1, ZFAND1, HOXC10, USP2, LBH,
IL1R1, AKAP5, CAV2, SUMF2, KLF4, QSOX2, VGLL3, ARL6IP1, SOX9, KLF7, SKP1, MYEF2, CDK2AP1, GRB10, RBM14, SNX5, VLDLR, HNRNPU, EIF4ENIF1, AP2A1, PEA15, ANK3, SLC20A2, TMED7, SH3RF3,
ALDH2, ACAP2, LRP6, MCFD2, OLIG1, RHOJ, SYNGR3, PDXK, SYPL1, HNRNPA0, MFAP3, ESCO2, IPO5, CDC42, TP53I11, AL096711.2, FNIP2, M6PR, RBM18, ATP8A1, DESI2, C1orf35, MID1, HNRNPM, KCNK1,
MAPK14, PRCP, ZFPM2, ADIPOR2, PNMA2, ZBED11, TUBE1, VPS33A, MYCN, SS18, C1orf174, USP33, HERPUD1, FN3KRP, NPAS2, RMND5A, ARPP19, PPP1CB, SCYL2, RSRP1, TERF2IP, ARHGAP5, PKD1, ELMOD2, ELOVL7,
ZNF543, KIAA1143, BLOC1S6, CNTNAP1, MTUS1, PALLD, CETN3, TFAM, SPAST, IRX5, BBS7, CLCC1, NETO2, CLDN11, BRWD3, SALL1, DKC1, LRP8, ACADSB, CLDN12, FBXO30, WDFY3, RAB5A, CUL3, SMC6,
FBXW7, LARP4, BKGD, SLC7A11, FKBP9, DDX6, MRTFB, TNKS2, SERTAD2, TAGAP, STRADB, HYAL2, FGD6, LMNB1, ADAM12, WAC, PUS7, SLC30A7, ATP7A, ADAMTS9, NABP1, IRF4, SERP1, NEK6, SLC39A13,
PTPN12, ARL6IP5, TINAGL1, ZBTB34, LMO7, GIMAP8, PRPF38A, SEC24B, TFDP1, EED, TCAF1, CARNMT1, F3, KDM6B, OAT, PRKAA1, LAMP2, DENND2B, INTS6, ACER3, LNPEP, LINGO1, RPRD2, HADHB, SHH,
TOB1, NAV3, ADRB2, PCGF3, MTCH1, TRIB3, ZNF618, MED1, ALPP, FNDC3B, PJA2, SOWAHC, WDR5B, BICRA, PIAS4, ALCAM, ADAMTS5, UBE2J2, MMP2, FKBP1A, KLHL21, TRPS1, SPTLC1, AFF1, MOCS2,
CDS2, NDEL1, USP31, SMIM14, YOD1, CHD9, ZNRF2, CHM, YKT6, RAP1B, NUS1, ACSL4, TMEM245, FOXC1, CCNG1, SOX4, NID1, KMT5A, C1D, CEP55, LRRC8D, NKRF, KLF3, HSD17B11, PPFIA1,
MAD2L1, NPM1, MMADHC, PGM2L1, TMEM164, UBQLN1, MRPS26, PAPOLA, PLXNB2, TMEM237, RBM23, NCKAP5, LDB2, SLC7A6, MPZL2, ZNF652, ARF6, DCPH1, UBXN7, CSRP3, TCF7L2, SEPSECS, SPTLC2, NDUFA5, TRA2B,
KIF21B, C11orf58, RTL6, GMNN, CDC42SE2, LATS1, ZNF638, UBE2Q2, BAG4, DDX17, PCNP, WDR11, RAB22A, ABHD13, STARD3, FAM241A, GGCT, DNAJC14, NDRG1, FBN2, AC087721.2, TUB, HMGCR, ZCCHC2, LMBR1,
MRGBP, PWP1, SPRY1, DDAH1, SLC16A6, BTBD1, IFNAR1, HSDL1, AHDC1, RANBP9, TANC1, CCSER2, COIL, LARP1B, PXDN, FAM171B, ADAR, CCDC47, CPNE8, PICALM, EFR3A, SLC31A1, FOXO1, MORF4L2, PRKAA2,
GOSR1, CD59, ZNF800, PIP4K2B, PSMG1, WASF2, ZMIZ1, HMGB2, ZNF326, RAB23, ABHD18, TUBA1C, MOSPD2, RCAN1, HMGN4, CALU, AMMECR1, PTPN20, FBXO34, ALKBH5, SC5D, BNC1, ST8SIA3, AP1AR, TAB2,
SCN2A, MED12L, TCEAL9, PRLR, TANK, DIAPH2, LGMN, ZBTB10, CDC37L1, KCTD5, CCL2, KRABD5, RNF128, NUP160, CBX6, SEPHS1, UBA2, PPM1B, OPA1, CLK1, SYNPR, CENPQ, DENND11, CCDC71L, DLGAP1,
NID2, KIAA0408, PPP1R15A, RAB5B, SFT2D2, NFAT5, ARHGAP29, RANBP2, ABHD3, ZCCHC24, SMIM13, MATR3, JUNB, RYK, INSIG2, DNAJC8, MSRB3, MYO9B, RAP2A, SEC11A, SRGAP2, CTSZ, APH1A, ZYX, ZNF430,
TMEM192, NR5A2, RAI14, UQCRB, BICD1, ZNF134, TENM3, BRMS1L, USP1, GID8, ANKRD17, ELOA, DCBLD2, SGCB, ZNF24, ARL13B, RALGAPB, RNF213, YIPF6, AGPS, MFSD1, HSPD1, ZNHIT6, ACTR1B, PERP,
CRYBG1, VMA21, FUS, PPIG, YPEL5, WDR37, HS3ST1, FAM168A, CHRAC1, CALD1, CNR1, BASP1, CREB1, EIF2B1, PRDX3, KDM7A, ADIPOR1, NLGN1, ZNF106, ARHGEF18, CHSY1, IRGQ, LNX2, ELAVL2, PLPP3,
SERPINE2, SLC39A14, BHLHE40, WDR6, RRM2B, PPP1R15B, RAB35, ATP1A1, ST13, NUDCD1, PHC3, STK26, PKD2, LAMC1, SUZ12, SNX1, GM2A, PPIB, GTPBP4, ZMYND8, MBTD1, TRIB1, LRRC7, PRKCB, ADAM19,
SRSF4, ZFP91

microRNA: hsa-miR-524-5p
